mcs
Homo sapiens, Harmonizome dataset GeneRIF Biological Term Annotations

A zone of apposition between the membranes of two organelles, structured by bridging complexes. Membrane contact sites (MCSs) are specialized for communication, including the efficient traffic of small molecules such as Ca2+ ions and lipids, as well as enzyme-substrate interactions. (Gene Ontology, GO_0044232)

Set type: biological term
Association: gene-biological term associations from literature-supported statements describing functions of genes
Measurement: association by literature curation

Genes (20):
- TRPC6 (transient receptor potential cation channel subfamily C member 6)
- CD52 (CD52 molecule)
- MX1 (MX dynamin like GTPase 1)
- TGFB1I1 (transforming growth factor beta 1 induced transcript 1)
- RASGRP4 (RAS guanyl releasing protein 4)
- TWIST1 (twist family bHLH transcription factor 1)
- CMA1 (chymase 1)
- CADM1 (cell adhesion molecule 1)
- PPBP (pro-platelet basic protein)
- FIP1L1 (factor interacting with PAPOLA and CPSF1)
- PTN (pleiotrophin)
- KIT (KIT proto-oncogene, receptor tyrosine kinase)
- PF4 (platelet factor 4)
- TWIST2 (twist family bHLH transcription factor 2)
- IL13RA2 (interleukin 13 receptor subunit alpha 2)
- TGFB1 (transforming growth factor beta 1)
- SERPINE1 (serpin family E member 1)
- PDGFRA (platelet derived growth factor receptor alpha)
- EEF1A1 (eukaryotic translation elongation factor 1 alpha 1)
- NR3C1 (nuclear receptor subfamily 3 group C member 1)
